GO term: amine biosynthetic process
Species: Homo sapiens
Database: Gene Ontology annotations
Description: The chemical reactions and pathways resulting in the formation of any organic compound that is weakly basic in character and contains an amino or a substituted amino group. Amines are called primary, secondary, or tertiary according to whether one, two, or three carbon atoms are attached to the nitrogen atom.
Identifier: GO:0009309
Synonyms: amine anabolism; amine biosynthesis; amine formation; amine synthesis
Parent terms: is a biosynthetic process; is a amine metabolic process
Child terms with annotated genes: biogenic amine biosynthetic process (28)
Aspect: biological process
Evidence codes: TAS traceable author statement

Genes annotated directly (1):
- SULT1A2 (sulfotransferase family 1A member 2): involved in, TAS PMID:9119390

Further genes annotated to more specific terms (28):
ODC1 SAT1 AANAT AZIN2 TH AZIN1 DBH AMD1 DDC PRG3 OAZ3 GCH1 SNCA OAZ2 KL SMOX GATA3 SMS INSM1 PNMT PAOX TGFB2 HDC PAH OAZ1
DAO ASMT SRM
